Transcription factor: TFAP4 (transcription factor AP-4) (part 6 of 7)
Species: Homo sapiens
Database: UniBind robust binding sites
Method: ChIP-seq peaks with a well-placed motif match, within 1000 bases of a transcription start site; from most of the collection's experiments

Genes with a site, most supported first, continued:
C2orf68, ATOH8, KDM3A, RMND5A, RNF103-CHMP3, ENSG00000266931, ANAPC1P2, AC092651.3, RNU2-63P, LOC105374852, KRCC1, EIF2AK3-DT, ANKRD36BP2, IGKV4-1, IGKV5-2, ENSG00000291142, ENSG00000213355, MAL, ENSG00000233850, ENSG00000248821, LINC03052, ENSG00000291126, ANKRD36C, ADRA2B, ASTL,
NCAPH, NEURL3, LOC105373496, CNNM4, GPAT2P2, ANKRD36, ANKRD36B, ACTR1B, TMEM131, VWA3B, AC092675.1, INPP4A, UNC50, COA5, MGAT4A, LINC02611, CRACDL, LIPT1, ENSG00000273155, MITD1, MRPL30, LYG2, REV1, AC092168.1, TBC1D8,
TBC1D8-AS1, CNOT11, MAP4K4, IL1R2, IL18R1, LINC01102, ENSG00000234177, MRPS9, MRPS9-AS2, ST6GAL2, AC005040.2, LINC01886, SULT1C3, SULT1C2, ENSG00000271284, GCC2-AS1, LIMS1-AS1, EDAR, SH3RF3, ENSG00000259863, SEPTIN10, SOWAHC, MALL, BUB1, LOC105373554,
ACOXL, BCL2L11, MERTK, TMEM87B, AC093675.1, ZC3H8, ENSG00000236555, RGPD8, AC012442.2, SLC20A1, ENSG00000237753, IL1RN, ENSG00000231292, ZNG1B, ENSG00000225398, PGM5P4-AS1, MIR1302-3, ENSG00000287165, WASH2P, RABL2A, RPL23AP7, DPP10, DPP10-AS1, DDX18, CCDC93,
ENSG00000279227, INSIG2, EN1, MARCO, STEAP3, TMEM37, CFAP221, PTPN4, EPB41L5, RALB, AC012363.2, LINC01101, TFCP2L1, CLASP1, NIFK-AS1, TSN, ENSG00000286481, GYPC, MIR4783, AC010976.1, IWS1, MYO7B, SAP130, SMPD4, MZT2B,
AMER3, LOC124907890, SMIM39, FAM168B, CDRT15P3, AC097532.2, AC097532.3, NCKAP5, MGAT5, TMEM163, ENSG00000287463, RAB3GAP1, MCM6, THSD7B, HNMT, LRP1B, SFXN4P1, ARHGAP15, QTMAN, ENSG00000232606, ENSG00000287115, ENSG00000276706, ENSG00000279876, LINC01911, ORC4,
MBD5, ENSG00000228848, LYPD6B, LYPD6, LINC01931, LOC105373682, AC104777.1, ARL5A, STAM2, AC079790.2, RPRM, AC012501.2, KCNJ3, AC061961.1, LINC01876, GPD2, ERMN, UPP2, PKP4, CCDC148, TANC1, BAZ2B, BAZ2B-AS1, CD302, AC009961.4,
LINC02478, RBMS1, MIR4785, TANK, ENSG00000224467, ENSG00000232320, RNA5SP108, TBR1, DPP4, ENSG00000230918, FIGN, SCN3A, CSRNP3, RN7SKP152, SCN9A, SCN7A, ENSG00000254552, STK39, NOSTRIN, SPC25, BBS5, ENSG00000251569, FASTKD1, PHOSPHO2, CFAP210,
ENSG00000213160, ENSG00000214369, METTL5, UBR3, ENSG00000275414, ERICH2, ENSG00000234350, GORASP2, ENSG00000228507, CYBRD1, DLX1, DLX2, DLX2-DT, AC104088.3, ENSG00000232555, LOC105373742, ENSG00000232788, RAPGEF4, RAPGEF4-AS1, MAP3K20, CDCA7, OLA1, ENSG00000280414, ENSG00000279884, CHRNA1,
ATP5MC3, ENSG00000289349, LNPK, HOXD3, MTX2, IFT70B, IFT70A, ENSG00000227241, OSBPL6, CHROMR, PRKRA, PJVK, FKBP7, SESTD1, ZNF385B, MIR1258, UBE2E3, ENSG00000236153, MIR4437, ENSG00000289389, ITGA4, ITPRID2, ENSG00000260742, DUSP19, ZNF804A,
LOC105373780, FSIP2, ENSG00000226747, ITGAV, FAM171B, COL5A2, WDR75, ENSG00000288866, ANKAR, PMS1, ORMDL1, MFSD6, NAB1, AC006460.2, AC006460.1, GLS, MYO1B, MYO1B-AS1, SLC39A10, HECW2-AS1, HECW2, CCDC150, ENSG00000282836, LOC124900529, GTF3C3,
HSPE1, HSPE1-MOB4, MARS2, BOLL, PLCL1, SATB2-AS1, FTCDNL1, C2orf69, LOC101927687, ENSG00000284084, ENSG00000290905, NIF3L1, PPIL3, MTND5P25, STRADB, TRAK2, TMEM237, AC007279.2, NOP58, BMPR2, AC064836.3, ENSG00000289490, FAM117B, RNU6-474P, AC016903.1,
LOC105373845, NRP2, PPIAP68, INO80D, ENSG00000227946, HMGN1P6, RN7SKP260, ZDBF2, FASTKD2, MDH1B, KLF7, MIR7845, CREB1, ENSG00000223725, METTL21A, FZD5, PLEKHM3, UNC80, RPE, KANSL1L, AC006994.2, ACADL, CPS1-IT1, ERBB4, IKZF2,
AC079610.1, BARD1, SNHG31, ABCA12, FN1, ENSG00000230695, ENSG00000216721, XRCC5, MARCHF4, AC098820.3, IGFBP2, ENSG00000233143, TNS1, RUFY4, CXCR2, AAMP, CATIP, CATIP-AS1, ENSG00000288819, VIL1, BCS1L, ZNF142, RNF25, STK36, TTLL4,
CYP27A1, PRKAG3, LOC124906119, CDK5R2, MIR375, CFAP65-AS1, NHEJ1, SLC23A3, ENSG00000280537, ZFAND2B, GLB1L, MIR153-1, AC114803.1, PTPRN, SPEG, GMPPA, AC053503.5, ASIC4, SLC4A3, AC009955.2, ENSG00000231802, RPL23P4, AC079834.2, RNF228, MOGAT1,
ENSG00000224121, SCG2, AP1S3, DOCK10, ENSG00000289265, RHBDD1, ENSG00000290086, COL4A4, COL4A3, MFF, MFF-DT, AGFG1, MIR5703, CCL20, PID1, SLC16A14, SP110, CAB39, RNU6-268P, ITM2C, GPR55, AC012507.3, C2orf72, PSMD1, AC017104.1,
B3GNT7, AC017104.3, NUCLEOLIN, LINC00471, TEX44, AC104634.2, ENSG00000260622, CHRNG, RNU6-107P, NGEF, LOC101928881, INPP5D, DGKD, AC013726.1, USP40, ENSG00000242366, UGT1A10, UGT1A6, MSL3P1, ARL4C, LOC101927896, AC114814.1, ACKR3, LRRFIP1, UBE2F-SCLY,
ILKAP, HES6, PER2, ENSG00000283635, IFT54, ASB1, ENSG00000286307, HDAC4, HDAC4-AS1, NDUFA10, COPS9, AC124861.1, MIR149, GPC1-AS1, GPR35, KIF1A, PPP1R7, PASK, HDLBP, FARP2, BOK, LOC105373974, THAP4, ATG4B, ING5,
D2HGDH, AC114730.1, GAL3ST2, LOC124905349, ENSG00000235151, RTP5, LINC03100, ENSG00000291147, AL034548.1, RBCK1, C20orf202, RAD21L1, SNPH, SIRPB2, PDYN-AS1, ENSG00000289955, ZNF343, ENSG00000256566, IDH3B, ENSG00000228293, PTPRA, UBOX5, FASTKD5, LZTS3, ENSG00000289183,
DNAAF9, SIGLEC1, RNF24, RPL21P2, SMOX, AL133396.2, ENSG00000252096, CDS2, GPCPD1, TRMT6, MCM8, ENSG00000286235, LRRN4, BMP2, TMX4, ENSG00000229766, SNAP25, SNAP25-AS1, MKKS, ENSG00000224961, AL158042.1, BTBD3, BTBD3-AS1, LOC102606466, AL133331.1,
ISM1, FLRT3, KIF16B, ENSG00000273998, AL049794.2, PCSK2, AL359511.3, BANF2, AL035045.1, RBBP9, SEC23B, DTD1, ENSG00000280229, NKX2-4, LOC105372558, ENSG00000289431, LINC00261, FOXA2, ENSG00000230400, LOC124904963, ENSG00000234832, GZF1, NAPB, CST5, LINC01721,
CST7, ACSS1, ENTPD6, NINL, ENSG00000175170, AL078587.1, AL078587.2, ENSG00000283123, MIR3193, TPX2, ENSG00000289492, PDRG1, RNA5SP482, HCK, POFUT1, PLAGL2, KIF3B, ENSG00000287850, ASXL1, AL034550.1, COMMD7, ENSG00000285382, EIF2S2, XPOTP1, ENSG00000181741,
AL109923.1, DYNLRB1, MAP1LC3A, MYH7B, GSS, PROCR, AL356652.1, MMP24, ENSG00000279253, UQCC1, MIR1289-1, ENSG00000230155, ERGIC3, FER1L4, CPNE1, RBM12, PHF20, EPB41L1, DLGAP4, MYL9, DLGAP4-AS1, SLA2, NDRG3, DSN1, MROH8,
RPN2, MANBAL, SRC, AL109614.1, CTNNBL1, KIAA1755, ENSG00000285144, LOC149684, RALGAPB, SLC32A1, DHX35, ENSG00000261431, AL023803.3, TOP1, PLCG1, PLCG1-AS1, ZHX3, SRSF6, ENSG00000288000, SGK2, ENSG00000215467, TOX2, FITM2, MIR3646, ENSG00000168746,
ENSG00000132832, CCN5, LINC01260, PABPC1L, PI3, ENSG00000233352, RBPJL, DBNDD2, WFDC2, UBE2C, ZSWIM1, NEURL2, PLTP, NCOA5, EYA2, LOC100131496, NCOA3, SULF2, AL035106.1, PREX1, CSE1L, CSE1L-DT, STAU1, B4GALT5, SLC9A8,
SPATA2, RNF114, SNAI1, ENSG00000231265, LINC01273, CEBPB, LINC01271, PTPN1, RIPOR3, PARD6B, KCNG1, NFATC2, ATP9A, SALL4, ZFP64, ZNF217, ENSG00000287886, ENSG00000236352, DOK5, TFAP2C, AL157414.1, BMP7, LOC112268270, RAE1, RBM38,
PCK1, PMEPA1, NKILA, LINC01711, MIR298, ENSG00000225806, EDN3, AL389889.1, SYCP2, FAM217B, PPP1R3D, ENSG00000176659, CDH4, TAF4, LOC105372705, HRH3, ENSG00000130703, ADRM1, LAMA5, RPS21, CABLES2, AL499627.1, MIR133A2, AL357033.3, NTSR1,
OGFR, OGFR-AS1, ENSG00000233838, TCFL5, DIDO1, SLC17A9, ENSG00000225978, HAR1B, ENSG00000274915, AL096828.1, MIR124-3, NKAIN4, ARFGAP1, HELZ2, STMN3, RTEL1-TNFRSF6B, RTEL1, TNFRSF6B, ZBTB46, DNAJC5, RNU1-134P, SOX18, TCEA2, OPRL1, RGS19,
LKAAEAR1, PCMTD2, IL9RP5, IQSEC3P3, ANKRD20A11P, RBM11, LOC105372738, ASMER1, ENSG00000288536, BTG3-AS1, C21orf91, CHODL, NCAM2, JAM2, ATP5PF, GABPA, HEMK2, MAP3K7CL, KRTAP13-2, AP000248.1, SOD1, ENSG00000234509, SCAF4, ENSG00000237138, URB1,
ENSG00000256073, EVA1C, ENSG00000238220, PAXBP1, EPCIP-AS1, IFNAR1, ENSG00000289238, IFNGR2, ENSG00000289939, DNAJC28, DONSON, ITSN1, SLC5A3, MRPS6, ENSG00000272657, KCNE1, ENSG00000159216, ENSG00000234703, RNU6-992P, CBR3, RPL3P1, SIM2, RNU6-696P, TTC3, PIGP,
DSCR9, AP001432.1, ETS2, ENSG00000232608, BRWD1, ENSG00000255568, GET1, GET1-SH3BGR, LCA5L, SH3BGR, LINC00323, MX2, MX1, ENSG00000184012, PCSEAT, ENSG00000227702, LINC00112, LINC00479, RIPK4, ENSG00000289513, PRDM15, C2CD2, ZBTB21, ZNF295-AS1, ENSG00000289322,
UMODL1, RNA5SP492, TFF1, RSPH1, RSPH1-DT, SLC37A1, AP001046.1, LINC01679, AP001053.1, CSTB, RRP1, AATBC, ENSG00000289546, TRAPPC10, PFKL, CFAP410, AP001062.2, ENSG00000230061, KRTAP12-2, KRTAP12-1, UBE2G2, ENSG00000236519, ITGB2-AS1, SLX9, LINC01547,
PICSAR, ENSG00000288842, COL6A1, COL6A2, ENSG00000227438, LSS, MCM3AP-AS1, MCM3AP, YBEY, XKR3, TMEM121B, LINC01664, HDHD5, HDHD5-AS1, ENSG00000203416, ENSG00000231004, CECR2, PEX26, AC016027.1, ENSG00000288683, USP18, TMEM191B, DGCR5, ESS2, GSC2,
UFD1, CDC45, SEPTIN5, GP1BB, TBX1, GNB1L, RTL10, ENSG00000289960, TXNRD2, RPL8P5, ARVCF, TRMT2A, RANBP1, LINC00896, PRODHLP, ZNF74, MED15, AC007731.3, TMEM191A, SERPIND1, SNAP29, PI4KA, LZTR1, AC002470.1, P2RX6,
ENSG00000284130, LRRC74B, ENSG00000206145, ENSG00000290799, BCRP2, TMEM191C, UBE2L3, SDF2L1, LOC107985532, MIR301B, MIR130B, ENSG00000284630, PPIL2, ENSG00000289564, TOP3B, IGLV4-69, ENSG00000253823, ENSG00000225741, IGLV11-55, ENSG00000286129, IGLV1-51, ZNF280B, IGLV3-25, AC244250.1, IGLV3-9,
ENSG00000289120, GNAZ, RSPH14, BCR, BCRP8, ENSG00000215478, ZDHHC8BP, ENSG00000234928, LOC124900476, CHCHD10, MMP11, SMARCB1, DERL3, SLC2A11, AP000350.5, MIF, CABIN1, SUSD2, SPECC1L, ENSG00000215464, SPECC1L-ADORA2A, ADORA2A, SNRPD3, GUCD1, GGT1,
LRRC75B, ENSG00000237601, SGSM1, LRP5L, GRK3, GRK3-AS1, TPST2, MIAT, ENSG00000278404, Z99774.1, MIATNB, ENSG00000276991, TTC28-AS1, ENSG00000277460, TTC28, XBP1, Z93930.2, ZNRF3-AS1, EMID1, RHBDD3, EWSR1, AP1B1, ENSG00000290778, LOC102723305, NEFH,
AC000035.1, THOC5, NIPSNAP1, ENSG00000227201, RPL36P17, LIF, LIF-AS2, ENSG00000279699, ENSG00000248751, TBC1D10A, SEC14L2, LOC107985579, SEC14L4, SEC14L6, GAL3ST1, ENSG00000223831, SLC35E4, DUSP18, SMTN, AC005005.3, INPP5J, PIK3IP1, ENSG00000228839, PATZ1, ENSG00000213888,
DRG1, EIF4ENIF1, AL096701.4, PISD, PRR14L, DEPDC5, ENSG00000285404, YWHAH, ENSG00000289873, RTCB, LARGE1, LINC01399, HMGXB4, MCM5, RASD2, ENSG00000288777, RBFOX2, APOL3, ENSG00000288778, APOL1, MYH9-DT, TXN2, CACNG2, ENSG00000234688, CSF2RB,
ENSG00000235237, CYTH4, ELFN2, CARD10, CDC42EP1, ENSG00000285304, LGALS1, TRIOBP, ANKRD54, EIF3L, MICALL1, ENSG00000278948, POLR2F, C22orf23, BAIAP2L2, TMEM184B-AS1, TMEM184B, CSNK1E, TPTEP2-CSNK1E, ENSG00000291015, DDX17, DMC1, JOSD1, DNAL4, NPTXR,
AL022318.1, CBX7, AL031590.1, LOC124905119, RPL3, ATF4, ENSG00000235647, TMA7B, ENSG00000261202, SGSM3, ENSG00000229999, ENSG00000272834, MRTFA, EP300-AS1, L3MBTL2, ACO2, PHF5A, POLR3H, MEI1, ENSG00000184068, CENPM, SEPTIN3, WBP2NL, NAGA, Z99716.2,
SMDT1, NDUFA6, NDUFA6-DT, AL021878.2, TCF20, ENSG00000182057, LINC01315, LOC101927344, SERHL, SERHL2, RRP7BP, A4GALT, TTLL1, BIK, MCAT, SCUBE1-AS1, SCUBE1, EFCAB6, EFCAB6-DT, SULT4A1, SAMM50, PARVG, RTL6, LINC00229, ARHGAP8,
MIR1249, KIAA0930, AL008718.2, SMC1B, RIBC2, WNT7B, LOC730668, ENSG00000182257, ENSG00000241990, AL121672.3, ENSG00000235159, ENSG00000289044, ENSG00000197182, MIR4763, MIRLET7B, PPARA, CELSR1, ENSG00000288754, GRAMD4, ZBED4, ALG12, CRELD2, BX539320.1, PIM3, IL17REL,
PANX2, AL022328.3, ENSG00000273137, HDAC10, MAPK12, MAPK11, DENND6B, SBF1, NCAPH2, LMF2, TYMP, SYCE3, CPT1B, CHKB, ARSA, ENSG00000289244, ENSG00000251322, RPL23AP82, RABL2B, CRBN, SETMAR, ENSG00000144455, ITPR1, ITPR1-DT, ARL8B,
MIR4790, LOC105376944, SRGAP3, SRGAP3-AS4, THUMPD3-AS1, ENSG00000235338, CPNE9, TADA3, ARPC4, ARPC4-TTLL3, RPUSD3, IL17RC, ENSG00000288550, PRRT3-AS1, VHL, SEC13, ENSG00000287964, HRH1, TIMP4, PPARG, TSEN2, CAND2, NUP210, HDAC11, HDAC11-AS1,
LINC00620, WNT7A, ENSG00000228242, ENSG00000290044, AC093496.1, SLC6A6, NR2C2, FGD5-AS1, MRPS25, RBSN, ENSG00000289750, SH3BP5, RN7SL4P, AC090945.1, AC090948.2, RFTN1, PLCL2, LOC105376975, SATB1, ENSG00000228956, RAB5A, EFHB, UBE2E1, ENSG00000223791, ENSG00000275227,
TOP2B, MIR4442, EOMES, AZI2, ZCWPW2, ENSG00000283563, RBMS3, RBMS3-AS3, ENSG00000199927, LOC124906377, H3P11, STT3B, ENSG00000288926, OSBPL10-AS1, OSBPL10, ZNF860, CMTM8, AC097639.1, RPL31P18, ARPP21, STAC, CTDSPL, ENSG00000290076, MIR26A1, PLCD1,
ACAA1, DLEC1P1, XYLB, EXOG, SCN5A, WDR48, SCN11A, GORASP1, TTC21A, ENSG00000284669, CSRNP1, AC092053.2, AC092053.6, SLC25A38, AC104850.2, MYRIP, LOC124900557, ENTPD3, EEF1GP3, ENSG00000289169, MRPS31P1, CCK, AC018358.1, VIPR1, ENSG00000232354,
NKTR, LOC124906232, GASK1A, SNRK, ANO10, MIR138-1, AC006058.1, ENSG00000280435, ZNF445, ZNF852, ENSG00000186448, ENSG00000233509, ZNF35, ZNF501, TMEM42, MIR564, EXOSC7, ZDHHC3, ENSG00000252410, CDCP1, LARS2, LIMD1, SACM1L, ENSG00000230530, LZTFL1,
AC099782.2, FYCO1, ENSG00000288717, ENSG00000288703, CCR3, CCRL2, CCR5AS, LINC02009, LRRC2-AS1, ENSG00000288718, ALS2CL, ENSG00000206549, ENSG00000226074, ENSG00000284672, MRPL57P3, DHX30, MAP4, ZNF589, NME6, ENSG00000289043, PLXNB1, CCDC51, TMA7, PFKFB4, ENSG00000228350,
NCKIPSD, IP6K2, PRKAR2A, PRKAR2A-AS1, ARIH2, ARIH2OS, NDUFAF3, IMPDH2, AC137630.3, USP19, CCDC71, C3orf62, RHOA, TCTA, ENSG00000290318, BSN, BSN-DT, APEH, RNF123, MST1, AMIGO3, INKA1, TRAIP, RN7SL217P, MST1R,
AC105935.1, SEMA3F, ENSG00000207922, ENSG00000235058, LOC101928965, RNA5SP131, CACNA2D2, MAPKAPK3, ENSG00000273356, DOCK3, MIR4787, MANF, ENSG00000288988, DCAF1, TEX264, LOC124906237, GRM2, PARP3, RRP9, PCBP4, ENSG00000272762, RPL29, DUSP7, ENSG00000173366, TWF2-DT,
TWF2, PPM1M, WDR82, GLYCTK, PHF7, BAP1, SEMA3G, NISCH, STAB1, UQCC5, MIR8064, STIMATE, STIMATE-MUSTN1, SFMBT1, ENSG00000280417, RFT1, ACTR8, LRTM1, WNT5A, AC121764.1, ENSG00000240777, SPATA12, ARHGEF3, AC097358.2, IL17RD,
ARF4, ENSG00000272146, DENND6A, DENND6A-DT, RPP14, HTD2, AC135507.1, FAM3D, CFAP20DC, ENSG00000243295, FHIT, THOC7, ATXN7, SCAANT1, AC012557.1, ENSG00000241101, PRICKLE2-AS3, ADAMTS9, MAGI1, RN7SL482P, SUCLG2, SUCLG2-DT, FOXP1, ENSG00000270562, GPR27,
ENSG00000285708, AC134508.1, PDZRN3, ENSG00000278934, ENSG00000291222, FAM86DP, LINC02018, ENSG00000272710, ENSG00000290410, ENSG00000241622, ROBO1, LINC02050, HTR1F, LOC105377198, ZNF654, LOC128031834, NSUN3, DHFR2, EPHA6, LOC124909397, CRYBG3, ENSG00000282527, CLDND1, CLDND1-AS1, ST3GAL6,
ENSG00000239445, NIT2, SENP7, ZBTB11, ZBTB11-AS1, CEP97, NFKBIZ, ALCAM, RNU6-1236P, NECTIN3, ENSG00000242242, PLCXD2, ENSG00000240766, ABHD10, CD200, LOC105374041, GTPBP8, AC074044.1, SIDT1, ATP6V1A, NAA50, AC108693.2, GRAMD1C, ZDHHC23, AC128687.2,
DRD3, ZBTB20, ENSG00000288896, CFAP91, ENSG00000285585, NR1I2, GSK3B, GPR156, AC126182.3, NDUFB4, HGD, STXBP5L, AC072026.2, GOLGB1, ENSG00000288868, ENSG00000275348, KPNA1, LOC107984000, PARP15, HSPBAP1, SEC22A, ADCY5, MYLK, CCDC14, 7SK,
ENSG00000280042, MUC13, HEG1, SLC12A8, ENSG00000241439, LOC105374088, CHST13, RNA5SP138, TXNRD3, CHCHD6, RCC2P4, ENSG00000289641, ENSG00000290035, AC133681.1, MCM2, SEC61A1, RUVBL1, EEFSEC, GATA2, ENSG00000244300, RPN1, LOC124900558, RAB43, H1-10, EFCAB12,
MBD4, IFT122, PLXND1, TMCC1-DT, LINC02014, ATP2C1, ENSG00000250129, NUDT16L2P, NUDT16-DT, NUDT16, MRPL3, LOC105374114, UBA5, ACAD11, NPHP3, NPHP3-AS1, NPHP3-ACAD11, CDV3, SRPRB, AC080128.2, ENSG00000243832, RYK, AC010207.1, PPP2R3A, SLC35G2,
AC096992.2, SOX14, AC007159.1, DZIP1L, ARMC8, MRAS, BPESC1, MRPS22, LOC124906339, TRIM42, SPSB4, PXYLP1, AC117383.1, ENSG00000288585, RASA2, LRRC78P, RNF7, ENSG00000285558, GRK7, ATP1B3, XRN1, PLS1, PCOLCE2, PAQR9, PAQR9-AS1,
CHST2, PLSCR4, PLSCR2, ENSG00000279320, CPA3, HLTF, HLTF-AS1, AC108751.4, COMMD2, RNF13, PFN2, LINC01214, TSC22D2, SERP1, EIF2A, SELENOT, ERICH6, ERICH6-AS1, CLRN1, ENSG00000239265, GPR87, P2RY13, AADACP1, MBNL1, MBNL1-AS1,
ENSG00000290079, RPL21P42, ARHGEF26, ARHGEF26-AS1, ENSG00000240875, LEKR1, LINC00880, RNA5SP146, AC092944.1, SLC66A1LP, SHOX2, MLF1, MLF1-DT, LXN, RARRES1, LOC100287290, AC080013.3, MFSD1, AC080013.5, IL12A, C3orf80, IL12A-AS1, TRIM59, TRIM59-IFT80, ARL14,
SI, ZBBX, AC069243.1, ENSG00000206120, MECOM, LRRC31, EIF5A2, AC061708.1, FNDC3B, TNFSF10, LINC02068, RNU6-547P, NAALADL2, TBL1XR1, LINC02015, ENSG00000237978, PIK3CA-DT, ENSG00000240429, ZNF639, MFN1, GNB4, MTHFD2P7, TTC14, TTC14-DT, CCDC39-AS1,
CCDC39, AC125613.1, SOX2, RPL7L1P8, AC083801.2, DCUN1D1, B3GNT5, KLHL6, KLHL24, ENSG00000233885, AC131235.3, ABCF3, VWA5B2, MIR1224, PSMD2, EIF4G1, FAM131A, POLR2H, THPO, CHRD, MAGEF1, LOC107986163, VPS8, C3orf70, EHHADH,
MIR5588, TMEM41A, TMEM41A-DT, IGF2BP2, NMRAL2P, DGKG, LINC02052, RNU6-1105P, RFC4, ENSG00000289971, AC068295.1, LPP, LPP-AS2, ENSG00000236182, CLDN1, IL1RAP, GMNC, FGF12-AS2, FGF12, MB21D2, PLAAT1, ATP13A4, LINC02026, ENSG00000232874, ENSG00000225742,
ENSG00000214145, CPN2, ATP13A3, ENSG00000233058, ENSG00000232873, ENSG00000231770, TMEM44, FAM151AP1, LINC01972, LINC01968, XXYLT1-AS2, RN7SL36P, AC069213.1, ENSG00000282206, ENSG00000289929, MUC4, ENSG00000289747, RN7SL738P, UBXN7-AS1, AC092933.2, ENSG00000232065, PAK2, NCBP2, NCBP2AS2, MELTF,
AC128709.1, SDHAP4, LRCH3, LMLN, ENSG00000226435, ENSG00000291192, NEUID, ATP5ME, MYL5, PCGF3, PCGF3-AS1, ENSG00000289983, CPLX1, TMEM175, GAK, FGFRL1, SPON2, CTBP1, CTBP1-DT, UVSSA, AC147067.1, FAM53A, FGFR3, MIR943, ASPNAT,
RNF4, TNIP2, ENSG00000249673, NOP14, GRK4, HTT, HTT-AS, ENSG00000248840, RGS12, LRPAP1, ENSG00000216560, AL121796.1, ADRA2C, TMEM128, ENSG00000289032, LYAR, ZBTB49, NSG1, MSX1, CRMP1, PPP2R2C, MRFAP1, S100P, ENSG00000279859, ENSG00000287331,
TBC1D14, TADA2B, CFAP184, SORCS2, AFAP1, LOC389199, ABLIM2, ENSG00000290015, GPR78, ENSG00000258507, HMX1, ENSG00000284648, AC105916.1, SLC2A9-AS1, SLC2A9, LOC100422639, CLNK, AC025539.1, NKX3-2, ENSG00000246095, CPEB2, FBXL5, BST1, FGFBP2, PROM1,
TAPT1-AS1, AC106894.1, LAP3, NCAPG, DCAF16, SLIT2, KCNIP4, ENSG00000250039, ADGRA3, ENSG00000251516, PPARGC1A, ENSG00000289902, ENSG00000289201, ATP5MGP3, LINC02473, LGI2, ZCCHC4, ANAPC4, SLC34A2, RBPJ, STIM2-AS1, AC097480.1, NWD2, PGCKA1, PGM2,
TBC1D1, ENSG00000280015, KLF3, ENSG00000231160, TLR1, TLR6, FAM114A1, MIR574, KLHL5, LIAS, RPL9, UBE2K, PDS5A, RHOH, LINC02265, RPL37P14, NSUN7, ENSG00000289761, UCHL1, UCHL1-DT, LINC00682, SLC30A9, ATP8A1, ENSG00000260519, GUF1,
COMMD8, LOC107986277, RPL21P52, CORIN-AS1, NIPAL1, CNGA1, TXK, LOC124900886, SLC10A4, ZAR1, OCIAD1, CWH43, SGCB, SPATA18, USP46, USP46-DT, AC104066.4, RASL11B, SCFD2, COMMD5P1, KIT, AC111194.1, RNU6-410P, CLOCK, ENSG00000272969,
NMU, EXOC1, ENSG00000283156, ENSG00000290817, ARL9, HOPX, SPINK2, POLR2B, NOA1, EXOC5P1, LOC105377261, ENSG00000270228, YTHDC1, ENSG00000162840, ENSG00000289942, ENSG00000248547, UGT2B7, SULT1D1P, MOB1B, MOB1B-AS1, SLC4A4, NPFFR2, ADAMTS3, ANKRD17, ANKRD17-DT,
CXCL8, CXCL1, PF4, PPBPP2, CXCL2, ENSG00000289241, PARM1, RCHY1, THAP6, CDKL2, PPEF2, NAAA, STBD1, ENSG00000289515, CCDC158, SEPTIN11, ENSG00000289586, ENSG00000289379, ENSG00000239793, CFAP299, BMP3, PRKG2, ENSG00000284516, ENOPH1, HNRNPDL,
TMEM150C, SEC31A, COPS4, ENSG00000250677, HELQ, MRPS18C, ENSG00000213608, GPAT3, CDS1, MAPK10, KLHL8, MIR5705, TIGD2, GPRIN3, LOC105377329, ENSG00000249599, UNC5C, ENSG00000271474, RAP1GDS1, ENSG00000214559, ENSG00000289532, TSPAN5, ENSG00000260641, ENSG00000250496, DNAJB14,
DDIT4L, DDIT4L-AS1, RNU6-462P, SLC39A8, ENSG00000224207, CISD2, SLC9B2, CENPE, CXXC4-AS1, AC004053.1, ENSG00000276992, TET2, ENSG00000248778, NPNT, SGMS2, CYP2U1, LEF1, OSTC, CASP6, RNU6-35P, RN7SL275P, ENSG00000249519, LOC105377366, ENSG00000288685, FAM241A,
AP1AR, ENSG00000260526, TIFA, NEUROG2, NEUROG2-AS1, ZGRF1, LARP7, NDST3, PRSS12, ENSG00000230671, SYNPO2, FABP2, GTF2IP12, ENSG00000291203, PDE5A, PRDM5, ENSG00000250344, EXOSC9, BBS7, BBS7-DT, TRPC3-AS1, BLTP1, SPRY1, ENSG00000251526, FAT4,
AC078850.2, ENSG00000289243, JADE1, SCLT1, ENSG00000248958, AC093916.1, ELF2, ENSG00000288785, LOC124900188, ENSG00000201533, ENSG00000286320, ENSG00000290022, ENSG00000196951, CLGN, RNF150, INPP4B, USP38-DT, GAB1, SMARCA5, FREM3, SMAD1, ENSG00000151611, LSM6, ENSG00000279845, AC097372.1,
MIR7849, TTC29, DCLK2, PRSS48, FHIP1A, GATB, AC107074.1, ENSG00000251249, AC097375.5, AC080078.1, FHDC1, ENSG00000287642, AC106865.2, TLR2, FGA, MTND2P33, MTND1P22, CTSO, GLRB, GASK1B, TMEM144, ETFDH, FNIP2, PSME2P3, RAPGEF2,
FSTL5, NPY1R, NPY5R, TMA16, MARCHF1, ENSG00000221891, TRIM75, KLHL2, CPE, DDX60, PALLD, ENSG00000279384, ENSG00000289249, NEK1, AADAT, ENSG00000250968, GALNT7, HMGB2, SAP30, SAP30-DT, GLRA3, WDR17, AGA, LINC01098, ENSG00000177822,
WWC2-AS1, CDKN2AIP, ING2, ING2-DT, TRAPPC11, RWDD4, LINC02363, CASP3, AC084871.1, ENSG00000286256, TRPC6P7, CFAP97, PDLIM3, ENSG00000285745, RNU4-64P, FAM149A, CYP4V2, FLJ38576, RNU6-1055P, F11-AS1, AC108865.2, ZFP42, ENSG00000249378, ENSG00000289879, FRG1,
FRG1-DT, SDHA, CCDC127, ENSG00000286001, AHRR, SLC9A3-OT1, ENSG00000225138, ZDHHC11B, LOC124906471, BRD9, TRIP13, LOC124900931, AC116351.2, NKD2, SLC12A7, SLC6A19, CLPTM1L, ENSG00000286388, LPCAT1, ENSG00000188002, SDHAP3, NDUFS6, MRPL36, IRX2, ENSG00000186493,
LOC100130748, ICE1, ICE1-DT, MED10, ENSG00000287031, TENT4A, CFAP90, CCT5, ATPSCKMT, AC012640.3, MARCHF6-DT, ROPN1L, ENSG00000250600, LINC01513, ANKRD33B, ENSG00000250106, DAP, DAP-DT, CTNND2, RPS23P5, DNAH5, TRIO, ENSG00000286970, ANKH, ENSG00000272057,
MARK2P5, MARCHF11, AC022113.1, MYO10, BASP1, BASP1-AS1, RN7SL58P, ENSG00000249359, GUSBP1, AC114930.1, AC099517.1, CDH6, C5orf22, DROSHA, PDZD2, ZFR, SUB1, ENSG00000251062, AC034223.1, LOC124900637, ENSG00000250914, AMACR, ENSG00000289791, LOC124900957, ENSG00000290548,
AC025754.1, TTC23L, TTC23L-AS1, RAD1, BRIX1, DNAJC21, SPEF2, CPLANE1, CPLANE1-AS1, NUP155, GDNF, ENSG00000248587, EGFLAM-AS5, RICTOR, ENSG00000289196, ENSG00000251215, AC093277.1, TTC33, CARD6, C7, FBXO4, GHR, SELENOP, PRELID3BP5, ENSG00000286656,
ENSG00000289206, ZBTB35, CCL28, TMEM267, AC114956.3, C5orf34, AC114956.1, PAIP1, ENSG00000248092, HCN1, EMB, AC008808.2, MOCS2, MOCS2-DT, ENSG00000249069, AC034238.2, CCNO, CCNO-DT, MIR5687, PLPP1, IL6ST, IL6ST-DT, ANKRD55-AS1, MAP3K1, ENSG00000237705,
SETD9, AC008937.1, MIER3, ENSG00000233943, RAB3C, DEPDC1B, ENSG00000287434, ELOVL7, SMIM15, ENSG00000251279, HTR1A, RNF180, ADAMTS6, ERBIN, ENSG00000269961, SREK1, AC025442.1, TILRLS, ENSG00000249238, PIK3R1, AC010280.1, AC093248.1, CENPH, ENSG00000280187, KGD4,
CDK7, CCDC125, AK6, RAD17, TAF9, MARVELD2, OCLN, GTF2H2C, MCCC2, PTCD2, ENSG00000244061, LOC340090, ENSG00000251604, BTF3, ENSG00000272525, ARHGEF28, ENC1, RNU6-658P, NSA2, GFM2, FAM169A, ENSG00000271714, CERT1, POLK, ANKDD1B,
F2R, ENSG00000225407, S100Z, AGGF1, ENSG00000285000, ZBED3, ZBED3-AS1, PDE8B, WDR41, TBCA, ARSB, JMY, TENT2, MTX3, RASGRF2, ENSG00000251450, SSBP2, ATG10, AC104118.1, AC026414.1, RNU6-606P, ENSG00000289462, AC091826.2, MIR9-2, MEF2C-AS2,
ENSG00000245526, LYSMD3, ARRDC3, NR2F1-AS1, NR2F1, ENSG00000289274, MIR2277, SLF1, KIAA0825, AC025766.1, GPR150, AC008840.1, GLRX, ELL2, AC104123.1, ENSG00000289337, RIOK2, AC008883.3, ENSG00000249135, ST8SIA4, ENSG00000289912, PAM, MACIR, FER, ENSG00000286882,
PJA2, MAN2A1, WDR36, AC008572.1, CAMK4, ENSG00000288965, STARD4, STARD4-AS1, NREP, EPB41L4A, EPB41L4A-DT, SRP19, KCNN2, CCDC112, LOC105379130, CMC1P2, FEM1C, TICAM2, ENSG00000249249, TMED7, TMED7-TICAM2, ATG12, AP3S1, LINCADL, COMMD10,
ENSG00000271918, SEMA6A, SEMA6A-AS2, LOC124900192, ENSG00000250891, TNFAIP8, SRFBP1, SNCAIP, ENSG00000272139, SNCAIP-AS3, CEP120, CSNK1G3, ENSG00000249112, AC113398.2, ALDH7A1, PHAX, LMNB1, LMNB1-DT, MARCHF3, SELENOTP2, PRRC1, CTXN3, SLC12A2, SLC12A2-DT, ISOC1,
SLC22A4, SLC22A5, MIR3936HG, ENSG00000197536, ENSG00000283782, IRF1, RAD50, SEPTIN8, SOWAHA, SHROOM1, GDF9, UQCRQ, ENSG00000279691, ENSG00000288758, VDAC1, AC008608.2, PPP2CA, MIR3661, ENSG00000270177, ENSG00000272772, AC005355.1, LINC01843, JADE2, LINC02900, AC026691.1,
DCANP1, NEUROG1, ENSG00000164616, TGFBI, ENSG00000274934, ENSG00000275646, ENSG00000277524, SMAD5-AS1, FAM13B, ENSG00000246323, RNU6-1148P, BRD8, KIF20A, CDC25C, ENSG00000120709, REEP2, CTNNA1, CTNNA1-AS1, RNU6-572P, SNHG4, PROB1, STING1, ENSG00000249689, UBE2D2, NRG2,
IK, NDUFA2, MIR3655, ZMAT2, VTRNA1-3, PCDHAC1, PCDHAC2, AC010223.1, ENSG00000288892, PCDHB4, TAF7, ENSG00000288095, DIAPH1-AS1, ENSG00000228737, RELL2, FCHSD1, AC005740.4, GNPDA1, ENSG00000280047, FGF1, ENSG00000285605, RBM27, RBM27-POU4F3, PPP2R2B, STK32A
